Organism: Mus musculus
Source: miEAA, miRPathDB GO Biological process mature

microRNAs (2):
- mmu-miR-503-5p
- mmu-miR-664-3p

microRNA set: muscle hypertrophy
